Xanthoma tendinosum
Homo sapiens, Enrichr library DisGeNET

Set type: genes associated with a disease
Resource: https://www.disgenet.org

Genes (9):
ADH1A, APOE, CAD, CYP27A1, IL6, LDLR, LDLRAP1, TTPA, TYRP1
